Relations of Homo sapiens GRAMD2B in curated interaction databases, through Pathway Commons

GRAMD2B interacts with ABO (BioGRID) [PMID 25416956]; BNIP1 (IntAct/BioGRID) [PMID 26186194, 28514442, 33961781]; CA9 (BioGRID) [PMID 28692057]; CD207 (IntAct/BioGRID) [PMID 25910212, 32296183]; CDC37 (IntAct/BioGRID) [PMID 32296183]; DDRGK1 (IntAct/BioGRID) [PMID 26186194, 28514442, 33961781]; EFCAB14 (IntAct/BioGRID) [PMID 26186194, 28514442, 33961781]; ELAVL1 (BioGRID) [PMID 19322201]; EPHA1 (IntAct/BioGRID) [PMID 35384245]; EXD2 (IntAct/BioGRID) [PMID 26186194, 28514442, 33961781]; FHIP2B (IntAct) [PMID 34882091]; FRMD8 (IntAct/BioGRID) [PMID 25416956, 32296183]; GIMAP5 (IntAct/BioGRID) [PMID 25416956]; GOLM1 (IntAct/BioGRID) [PMID 26186194, 28514442, 33961781]; GOLM2 (IntAct/BioGRID) [PMID 26186194, 28514442, 33961781]; GRAMD1A (IntAct/BioGRID) [PMID 26186194, 28514442, 33961781]; GRAMD1B (IntAct/BioGRID) [PMID 26186194, 28514442, 33961781]; GRAMD1C (IntAct/BioGRID) [PMID 26186194, 28514442, 33961781]; GRAMD2A (BioGRID) [PMID 33961781]; HOMER1 (IntAct/BioGRID) [PMID 26186194, 28514442, 33961781]; HRAS (BioGRID) [PMID 30639242]; KCNE3 (BioGRID) [PMID 33961781]; MARCHF5 (IntAct/BioGRID) [PMID 26186194, 28514442, 33961781]; MORF4L2 (IntAct/BioGRID) [PMID 25416956]; MYRF (BioGRID) [PMID 33961781].
GRAMD2B interacts with NAPRT (IntAct/BioGRID) [PMID 25416956]; OTULINL (BioGRID) [PMID 31056421]; PAEP (IntAct/BioGRID) [PMID 25416956, 29892012, 31515488, 32296183]; RHOA (BioGRID) [PMID 31871319]; SEC22A (IntAct/BioGRID) [PMID 32296183]; SPRTN (BioGRID) [PMID 33567341]; STYK1 (IntAct/BioGRID) [PMID 35384245]; TMEM43 (IntAct/BioGRID) [PMID 26871637, 32296183]; TMX1 (BioGRID) [PMID 33961781]; TRIM25 (BioGRID) [PMID 29117863]; TXLNA (IntAct/BioGRID) [PMID 26186194, 28514442, 33961781]; TXLNG (IntAct/BioGRID) [PMID 26186194, 28514442, 33961781]; TXNDC15 (IntAct/BioGRID) [PMID 26186194, 28514442, 33961781]; UQCRB (IntAct/BioGRID) [PMID 30021884]; VAMP5 (IntAct/BioGRID) [PMID 32296183]; YEATS4 (BioGRID) [PMID 26186194].